# UNCX (UNC homeobox)

Organism: Homo sapiens
Source: ChEA3 tissue library, urinary
Content: genes co-expressed with the factor in samples of this tissue

Co-expressed genes (300):
SIX2, ECEL1, PLPPR3, CNTFR, EYA1, MEOX1, ST8SIA2, NNAT, MMP23B, COL9A2, PAX2, REC8, HOXC5, HOXC4, HOXC6, ANO8, BMPER, CDH24, SHD, ELAVL4, HOXA5, PIANP, SLIT1, COL13A1, SIX5,
HOXB5, B4GALNT4, SHISA8, ARHGAP33, ROR2, RP11-57G22.1, COL2A1, EFS, HOXD10, KCNN1, NR2F1, C20orf96, ZSCAN1, HOXC10, PCBP4, CHRNA1, CITED1, LYPD1, FBN3, GPR173, C1QTNF4, SOBP, MAGED4B, MDK, ATAT1,
PCDH15, MIB2, FGF17, WASF3, TTC28, DISP3, PRR36, BRSK1, MSI1, MEX3A, GTF2IRD1, COL9A1, HOXD9, TRABD2B, HOXD11, TSPOAP1, SCX, SRF, KCNH2, STOX2, ITGA8, TTC24, CDH20, UNC5C, OR51A3P,
PTOV1, TRPM5, SSBP3, CCDC74B, PABPN1, LPAR2, TNFRSF25, RHPN1, H2BW2, TMEM100, DMRT3, BAHCC1, SHC2, RCOR2, AUTS2, NPAS4, IP6K2, ETV4, AKAP8L, UNC5B, CHRNA7, EVL, ATXN7L2, MATCAP1, CHST1,
ZNF385C, HOXA4, SYNGAP1, UBALD1, COL26A1, PLEKHG4B, CACNB3, HOXB6, PLA2G4B, KDM2B, PTMS, CHRND, RP11-440D17.2, SPSB4, GABBR1, HEXD, ZNF423, HOXA3, BOC, C2CD4C, AC009336.19, ATN1, RP11-524C21.1, TEAD2, JUND,
PCDHGC3, CCDC154, PCED1A, CCDC88C, AGER, OBP2A, CACNB1, CRTC1, SEPTIN6, RSPO1, HOXA2, OR52R1, NUP58P1, DPP10, BCL7A, HOXD4, VSTM2B, OR7E28P, RP11-1212A22.4, IZUMO4, CTD-2521M24.13, SMARCD3, SLC22A17, PLEKHG2, MMP23A,
FTH1P6, EBF4, CTXN1, CDH15, AL513523.1, AL513523.2, TMEM178A, MEF2B, GNB3, DLG4, TGIF2, FAIM2, UNK, RRP7BP, DPYSL4, MMP26, NPIPA1, HOXC8, TSC2, RP11-129O7.2, KLHL14, AC138969.4, RTL5, ZMAT4, SSBP4,
ZNF516, OR51A7, MFAP2, CDK10, BGLAP, RP13-395E19.2, CASP9, GDNF, NOVA1, MEIS1, RP13-608F4.5, RPS27P25, ADGRG2, PRRT2, ZNF362, RP11-96L14.8, COL11A2, H1-10, CROCC, CCT8L1P, SCNN1D, GOLGA2P7, WT1, DTX3, SMO,
NPIPA7, PACS2, DMPK, FGD1, OR51A9P, MPP3, FAM171A2, WASHC1, CACHD1, TCF7L1, B4GALNT3, MAMSTR, LUC7L, RP11-213G2.5, MPPED1, DBN1, LA16C-349E11.1, PRSS50, FIZ1, GIGYF1, NPIPP1, MARCKSL1, RNF44, HOXC9, CES5AP1,
NFATC4, CLASRP, KCNE5, NLGN2, EHMT2, EFNB3, ADGRL1, TRDN, AC139712.2, SAMD11, TRIM45, GAL3ST3, MXD3, KMT5C, ANKRD13B, EMID1, CORO6, PI4KAP1, RP13-395E19.4, LRRC4B, USP42, PDCD7, SOX12, SPPL2B, INTS15,
MRPS21P7, DCHS2, CTD-3018O17.5, OR6V1, OBP2B, ZNF517, PI4KAP2, FOXC2, NCAM1, NR2F2, DENND5B, YJU2B, KNDC1, RP11-231C14.4, CEP131, SEMA6C, RP11-129I12.3, LY6H, CBX8, ZBTB46, EMILIN3, FAM156B, LRCH4, SPSB3, CRIPTOP7,
ERF, FAM193B, HOXB3, JPH4, DNM1, ENPP7P11, DCC, ATG4B, OR51F1, LMX1B, MYO15A, ULK1, DGKK, FO538757.1, SPTB, RP11-404J24.1, RP11-281O15.7, PPP2R3B, LUC7L3, TJAP1, MAPK8IP1, CACNA1H, PKDCC, RP11-261B23.1, MAP2K7
